# synaptic vesicle membrane organization (GO:0048499)

Organism: Mus musculus
Source: miEAA, GO Annotations indirect mature

microRNAs (2):
mmu-miR-15a-5p, mmu-miR-17-5p
